Organism: Homo sapiens
Source: Enrichr library Rare Diseases AutoRIF ARCHS4 Predictions
Set type: genes associated with a disease
Resource: https://amp.pharm.mssm.edu/geneshot/

Genes (200):
ABL1, ADAM33, ADAMTS2, ADAMTS7, ADGRA2, AJUBA, AMOTL1, AMOTL2, ANGPTL2, ANTXR1, APP, ARHGAP35, ARHGEF17, ATN1, B4GALT2, BCAR1, BMP1, BOC, BOK, C1orf198, CALD1, CALU, CAVIN1, CCDC80, CCN1,
CCN2, CD151, CD248, CD276, CD81, CDC42BPB, CDC42EP1, CDH11, CHPF, CHST3, CKAP4, CLIC4, CLMP, CNOT12, COL12A1, COL16A1, COL1A1, COL1A2, COL3A1, COL4A5, COL5A1, COL5A2, COL6A1, COL6A2, COL6A3,
COPZ2, CREB3L1, CRIM1, CRTAP, CSPG4, CTHRC1, CTIF, CTNNA1, CYTH3, DAB2IP, DAG1, DDR2, DENND2B, DKK3, DOCK1, EFEMP2, EHD2, EMILIN1, EVC, EXT1, FBLN1, FBLN2, FBLN5, FBN1, FBXL7,
FERMT2, FGFR1, FKBP10, FKBP9, FN1, FRMD6, FSTL1, FZD1, FZD2, GAS1, GAS6, GNG12, GPC1, GPX8, HDLBP, HEG1, HTRA1, IGFBP4, IGFBP6, IRS1, ISLR, ITGB5, JCAD, KANK2, KIF1C,
KIRREL1, LAMA4, LAMB1, LAMB2, LAMC1, LOX, LOXL1, LOXL2, LPAR1, LRP1, LTBP1, LTBP2, LZTS2, MAP4, MARVELD1, MEGF8, MFGE8, MMP2, MRC2, MRGPRF, MTSS2, MXRA5, MXRA7, MXRA8, MYL9,
MYO1C, MYOF, NDST1, NEO1, NFATC4, NFE2L1, NFIX, NID1, NID2, NLGN2, NOTCH3, NXN, OBSL1, P3H3, PALLD, PAMR1, PARVA, PCDHGC3, PCOLCE, PDGFRB, PDZRN3, PHLDA3, PHLDB1, PLOD1, PLPP3,
PLXNA1, POFUT2, PRRX1, PTK7, PTMS, PTPN21, PTPRM, PXDC1, PXDN, RAB11FIP5, RCN3, RHBDF1, SASH1, SCARA3, SCARF2, SELENON, SEPTIN10, SEPTIN11, SERPINH1, SH3BP4, SH3PXD2A, SH3PXD2B, SIX5, SLC12A4, SLIT3,
SMO, SNX33, SORBS3, SPARC, SSC5D, STC2, SYDE1, TAGLN, TEAD1, TEAD2, TEAD3, THBS2, TIMP2, TMEM184B, TPM2, TRAM2, TSPAN9, TWIST2, VASN, WLS, WNT5B, YAP1, ZC3H7B, ZCCHC24, ZNF358

Gene list: Symphalangism distal
